GOMF_CATALYTIC_ACTIVITY_ACTING_ON_A_GLYCOPROTEIN
Mus musculus, MSigDB 2026.2.Mm, GO molecular function

catalytic activity, acting on a glycoprotein

Exact source: GO:0140103

Members (19):
Mgat2, B3galt6, Mgat4a, B3gnt3, Mgat4c, Mgat4b, Gcnt4, Fut8, Gcnt3, Abo, Mgat3, Gcnt1, Mgat5, B3gnt6, Mgat1, Pomgnt1, C1galt1, Mgat5b, B4galt7
